Gene list: craving
Species: Homo sapiens
Database: Harmonizome dataset GeneRIF Biological Term Annotations
Set type: biological term
Association: gene-biological term associations from literature-supported statements describing functions of genes
Measurement: association by literature curation

Genes (23):
PDYN SRD5A2 AR BDNF REN DRD3 POMC CNR1 LEP FAAH DRD4 OPRK1 GABRA6 SNCA NPPA SLC6A3 CYP19A1 SLC6A4 DRD2 GHRL IGF1 OPRM1 GALR1
